etazolate
Homo sapiens, DSigDB

Evidence: ChEMBL activity

Targets (4):
- EHMT2 (euchromatic histone lysine methyltransferase 2): Potency 29934.9 nM
- CYP1A2 (cytochrome P450 family 1 subfamily A member 2): AC50 125.89 nM; AC50 501.19 nM
- CYP3A4 (cytochrome P450 family 3 subfamily A member 4): AC50 12589.2 nM; Potency 15848.9 nM; Potency 12589.3 nM; AC50 15848.9 nM
- CREBBP (CREB binding lysine acetyltransferase): Potency 3162.3 nM
